# Cancer cell, Breast, Ductal carcinoma in situ

Organism: Homo sapiens
Source: CellMarker 2.0
Tissue: Breast
Condition: Ductal carcinoma in situ

Marker genes (4):
- EPCAM (epithelial cell adhesion molecule): experiment (PMID 31519740)
- ERBB2 (erb-b2 receptor tyrosine kinase 2): experiment (PMID 31519740)
- KRT18 (keratin 18): experiment (PMID 31519740)
- KRT7 (keratin 7): experiment (PMID 31519740)

Cell Ontology: CL:0001064
Papers: Gene expression profiling of single cell from archival tissue with laser-capture microdissection and Smart-3SEQ. Genome research 2019 (PMID 31519740)
